Organism: Homo sapiens
Source: miEAA, SM2miR mature

microRNAs (13):
hsa-miR-1260a hsa-miR-30a-3p hsa-miR-548b-5p hsa-miR-664a-3p hsa-miR-194-3p hsa-miR-629-5p hsa-miR-219a-1-3p hsa-miR-222-5p hsa-miR-1290 hsa-miR-522-3p hsa-miR-1291 hsa-miR-193a-3p hsa-miR-548c-5p

microRNA set: Sorafenib
